Organism: Homo sapiens
Source: MSigDB 2026.2.Hs, GO biological process

Members (41):
- AGT (angiotensinogen)
- AGTR1 (angiotensin II receptor type 1)
- BMP6 (bone morphogenetic protein 6)
- C1QTNF1 (C1q and TNF related 1)
- CRH (corticotropin releasing hormone)
- CRHBP (corticotropin releasing hormone binding protein)
- CRHR1 (corticotropin releasing hormone receptor 1)
- CRHR2 (corticotropin releasing hormone receptor 2)
- CRY1 (cryptochrome circadian regulator 1)
- CRY2 (cryptochrome circadian regulator 2)
- CYP19A1 (cytochrome P450 family 19 subfamily A member 1)
- DAB2 (DAB adaptor protein 2)
- ECRG4 (ECRG4 augurin precursor)
- F2R (coagulation factor II thrombin receptor)
- F2RL1 (F2R like trypsin receptor 1)
- GAL (galanin and GMAP prepropeptide)
- GALR1 (galanin receptor 1)
- GDF9 (growth differentiation factor 9)
- GHRL (ghrelin and obestatin prepropeptide)
- GJA1 (gap junction protein alpha 1)
- GNAQ (G protein subunit alpha q)
- INHA (inhibin subunit alpha)
- INHBA (inhibin subunit beta A)
- INHBB (inhibin subunit beta B)
- KCNK9 (potassium two pore domain channel subfamily K member 9)
- KISS1 (KiSS-1 metastasis suppressor)
- KISS1R (KISS1 receptor)
- LEP (leptin)
- NKX3-1 (NK3 homeobox 1)
- NPVF (neuropeptide VF precursor)
- OPRK1 (opioid receptor kappa 1)
- OR51E2 (olfactory receptor family 51 subfamily E member 2)
- PDE1C (phosphodiesterase 1C)
- RAB8B (RAB8B, member RAS oncogene family)
- RETN (resistin)
- SPP1 (secreted phosphoprotein 1)
- TAC1 (tachykinin precursor 1)
- TACR2 (tachykinin receptor 2)
- TACR3 (tachykinin receptor 3)
- TSPO (translocator protein)
- UCN (urocortin)

Set: GOBP_REGULATION_OF_ENDOCRINE_PROCESS
regulation of endocrine process
Exact source: GO:0044060
